Organism: Homo sapiens
Source: Enrichr library Rare Diseases AutoRIF Gene Lists
Set type: genes associated with a disease
Resource: https://amp.pharm.mssm.edu/geneshot/

Genes (14):
- BCR (BCR activator of RhoGEF and GTPase)
- CALCA (calcitonin related polypeptide alpha)
- F8 (coagulation factor VIII)
- KY (kyphoscoliosis peptidase)
- LAT (linker for activation of T cells)
- MAG (myelin associated glycoprotein)
- MAL (mal, T cell differentiation protein (MAL blood group))
- MARCO (macrophage receptor with collagenous structure)
- MYD88 (MYD88 innate immune signal transduction adaptor)
- PAM (peptidylglycine alpha-amidating monooxygenase)
- PIP (prolactin induced protein)
- POMC (proopiomelanocortin)
- RIOX2 (ribosomal oxygenase 2)
- TTPA (alpha tocopherol transfer protein)

Set: Waterhouse-Friderichsen syndrome
